Pnn (pinin)
Mus musculus, TFLink, small-scale evidence

Targets (1):
- Cdx2 (caudal type homeobox 2): inferred by curator [TRRUST]; PMID 20637749, 29087512
